Transcription factor: ZNF552 (zinc finger protein 552)
Species: Homo sapiens
Database: ChEA3 tissue library, breast
Content: genes co-expressed with the factor in samples of this tissue

Co-expressed genes (300):
ZNF587, KDM4B, ZNF814, DNALI1, CSAD, MAGED2, ZNF587B, ZNF586, IKBKB, LRRC37A2, ATOSA, MTERF2, AFF3, PTPRT, MS4A7, TTC14, TTC6, DCAF8, POLI, TRPS1, AGR3, TGFB3, PATJ, MUC1, SLC35E2B,
PCGF3, ZNF776, EVL, VAV3, GOLGA2P5, RABEP1, MZF1, TMC4, DDX17, PBX1, ZNF606, CFAP44, TMEM268, MBD6, ZSCAN18, CISH, RGL2, ZNF83, ARHGEF38, RCOR3, IFT140, TRAF5, STK36, AHSA2P, ERBB3,
FAM111A, TCEA3, ZNF418, IRX5, THSD4, CELSR1, SPG11, EPS8L1, TTC39A, ANKRD30A, CA12, ASPN, CCNL2, BTG2, TMEM144, IL6ST, CD46, ATP8A2P1, GASK1B, NAT1, PTGER3, FAAH, C1orf21, SLC40A1, GREB1L,
MYB, LRIG1, BNIPL, DNAH5, CPLX1, BHLHE40, WASH5P, CAPN8, DMTF1, RORC, ZMAT1, CTD-2583A14.11, ICA1, ZNF875, CIRBP, IFT122, MON2, GTF2IRD2B, ROGDI, N4BP2L2, AP1G2, SLC44A4, CREB3L4, VN1R53P, TSPAN13,
SLC49A3, PARP6, GLUL, FARP1, EFHD1, TMEM25, MAPT, ECHDC2, PGR, REEP6, THNSL2, P4HTM, CERS4, SGK3, AP000769.1, RAB6C, HPN, INTS3, ZNF337, CYBC1, TJP3, PCED1A, CH17-64J14.4, ZBTB18, DHX58,
TTLL3, TRIM3, SNRNP70, DTX3, ZNF528, PDCD4, RBM6, SRARP, XBP1, PHKA2, BBS1, SLC39A11, ZNF43, ZNF33A, NPIPA1, FOXA1, PABPC1L, TMEM254, KCNC3, SUSD3, FCGRT, HSF4, UVSSA, STAT2, HECTD2,
ELAPOR1, TTC3, RBM5, MAP3K1, SLC25A29, BMPR1B, CLK2, APBB3, CCDC74A, MED13L, RP11-1023L17.1, NECAB3, AZGP1P1, PAN2, CMYA5, NEBL, CCDC191, ENGASE, ZNF497, MLPH, DGLUCY, ARHGAP32, LDLRAD4, OGA, IQCK,
TNFRSF14, TRIM45, AZGP1, RP11-1264N5.1, TRPM4, CCDC74B, SRRM2, LRRC15, RBM39, C20orf96, MCF2L, NUMA1, ZNF160, AGR2, WDR90, ELOVL5, TMEM50B, ADCY6, ARSD, IQCE, TMEM198B, CDK5RAP3, ZNF266, MCM3AP, ZNF700,
PPM1J, PDZK1, CASZ1, ACAD10, NPIPB4, KATNIP, ZNF446, NPIPB5, STC2, DRC3, AF011889.5, ASAH1, ABCA3, ZNF117, CCDC57, CDH12P2, LENG8, PPOX, PLEKHA6, ARFGEF1, POTEI, NOSTRIN, AUTS2, TSPOAP1, SIAH2,
SCUBE2, FGD3, LRRC37A3, CCDC40, NEIL1, MS4A14, MDM4, GRPR, SYCP2, PIGQ, SPEF2, CYP4Z2P, PRLR, GABBR1, MYL5, NFATC4, LURAP1L, ROR2, TBC1D9, KANSL1, NHLRC3, CLSTN2, ANKRD10, NIT1, CUEDC1,
CARD14, KCTD6, HHAT, TFAP2A, RP11-419C5.2, TMEM161BP1, RABL2A, POTEKP, KHDC4, ODR4, ZNF91, HID1, ZNF767P, PHC3, TDRD5, NPEPPS, JMJD7-PLA2G4B, HERC2P2, WBP1, PILRB, KCNE4, HECTD4, RP11-124L9.2, LUC7L3, SUOX,
ZNF135, ZNF251, NKTR, CFAP91, CILP, POGZ, AGAP6, ZNF652, PROB1, RALGPS2, NME3, RP11-848G14.5, TP53I11, GSDMD, KIAA0319L, ZNF841, MPV17L, TBX3, TSC1, INSYN2A, ZNF577, TMEM184A, CCDC159, ENPP5, RNF213
